Relations of Homo sapiens PREX2 in curated interaction databases, through Pathway Commons

PREX2 interacts with ARHGAP18 (IntAct/BioGRID) [PMID 32203420]; CDC42 (BioGRID) [PMID 32203420]; GNMT (BioGRID) [PMID 28205209, 30796242]; GRAMD1A (BioGRID) [PMID 33961781]; H2BC9 (IntAct/BioGRID) [PMID 30021884]; HUWE1 (BioGRID) [PMID 28205209, 30796242]; MTOR (IntAct/BioGRID) [PMID 17565979]; MYC (IntAct) [PMID 21150319]; NT5C2 (IntAct/BioGRID) [PMID 32203420]; PDHA1 (BioGRID) [PMID 32203420]; PPP1CA (IntAct/BioGRID) [PMID 19389623]; PRKAR1B (BioGRID) [PMID 33961781]; RAC1 (BioGRID) [PMID 32203420]; RHOA (BioGRID) [PMID 32203420]; RHOG (BioGRID) [PMID 33961781]; SMAD2 (IntAct) [PMID 20195357]; TGFBR1 (BIND/HPRD) [PMID 15761153].